Gene set: NGF signaling via TRKA from the plasma membrane
Species: Homo sapiens
Database: Enrichr library BioPlanet 2019
Set type: genes taking part in a curated pathway
Resource: https://tripod.nih.gov/bioplanet/

Genes (136):
ADCY1, ADCY2, ADCY3, ADCY4, ADCY5, ADCY6, ADCY7, ADCY8, ADCY9, ADCYAP1, ADCYAP1R1, ADORA2A, AKT1, AKT1S1, AKT2, AKT3, AP2A1, AP2A2, AP2B1, AP2M1, AP2S1, ATF1, BAD, BRAF, CALM1,
CAMK4, CASP9, CDK1, CDKN1A, CDKN1B, CHUK, CLTA, CLTC, CREB1, CRK, DNAL4, DNM1, DNM2, DNM3, DUSP3, DUSP4, DUSP6, DUSP7, ELK1, FOXO1, FOXO3, FOXO4, FRS2, GRB2, GRK2,
GSK3A, GSK3B, HRAS, IRS1, IRS2, ITPR1, ITPR2, ITPR3, KIDINS220, KRAS, MAP2K1, MAP2K2, MAP2K5, MAPK1, MAPK11, MAPK12, MAPK13, MAPK14, MAPK3, MAPK7, MAPKAP1, MAPKAPK2, MAPKAPK3, MDM2, MEF2A,
MEF2C, MLST8, MTOR, NGF, NR4A1, NRAS, NTRK1, NTRK2, PDE1A, PDE1B, PDE1C, PDPK1, PHLPP1, PIK3CA, PIK3CB, PIK3R1, PIK3R2, PLCG1, PPP2CA, PPP2CB, PPP2R1A, PPP2R1B, PPP2R5D, PRKACA, PRKACB,
PRKACG, PRKAR1A, PRKAR1B, PRKAR2A, PRKAR2B, PRKCA, PRKCD, PRKCE, PRKCG, PTEN, RAF1, RALA, RALB, RALGDS, RAP1A, RAPGEF1, RHOA, RICTOR, RIT1, RIT2, RPS6KA1, RPS6KA2, RPS6KA3, RPS6KA5, RPS6KB2,
SH3GL2, SHC1, SHC2, SHC3, SOS1, SRC, STAT3, THEM4, TRIB3, TSC2, YWHAB
